Organism: Homo sapiens
Source: Gene Ontology annotations
Aspect: molecular function
Evidence codes: IDA direct assay; IEA electronic annotation; IMP mutant phenotype

Genes annotated directly (1):
- UFC1: enables, IDA PMID:15071506; IDA PMID:34588452; IDA PMID:36121123; IMP PMID:37036982; 2 more

GO term: UFM1 conjugating enzyme activity
Isoenergetic transfer of UFM1 from one protein to another via the reaction X-UFM1 + Y = Y-UFM1 + X, where both the X-UFM1 and Y-UFM1 linkages are thioester bonds between the C-terminal amino acid of UFM1 and a sulfhydryl side group of a cysteine residue.
Identifier: GO:0061657
Parent terms: is a ubiquitin-like protein conjugating enzyme activity; is a UFM1 transferase activity
